# ammonium transport (GO:0015696)

Organism: Caenorhabditis elegans
Source: WormEnrichr library GO Biological Process 2018
Set type: genes annotated to a Gene Ontology biological process

Genes (15):
amt-1, amt-2, amt-3, amt-4, cat-1, cho-1, dyb-1, dys-1, inpp-1, rhr-1, rhr-2, snf-6, stn-1, unc-17, unc-26
